# pre-mRNA branch point binding

Organism: Sus scrofa
Source: Gene Ontology annotations
Aspect: molecular function
Evidence codes: IEA electronic annotation

Binding to a pre-mRNA branch point sequence, located upstream of the 3' splice site.

Genes annotated directly (2):
- Sus scrofa (pig) U2 spliceosomal RNA (multiple genes): enables, IEA
- PYGM (glycogen phosphorylase, muscle associated): enables, IEA

Complexes and other annotated entities (21):
- lncRNA (ENSSSCG00000054320.1): enables, IEA
- lncRNA (ENSSSCG00000056319.1): enables, IEA
- lncRNA (ENSSSCG00000063477.1): enables, IEA
- lncRNA (ENSSSCG00015027838.1): enables, IEA
- lncRNA (ENSSSCG00025048348.1): enables, IEA
- lncRNA (ENSSSCG00040020849.1): enables, IEA
- lncRNA (ENSSSCG00050054172.1): enables, IEA
- lncRNA (ENSSSCG00055022191.1): enables, IEA
- lncRNA (ENSSSCG00060036811.1): enables, IEA
- lncRNA (ENSSSCG00060040823.1): enables, IEA
- lncRNA (ENSSSCG00070011616.1): enables, IEA
- U2 spliceosomal RNA (ENSSSCG00005019830.1, ENSSSCG00060025339.1): enables, IEA
- U2 spliceosomal RNA (ENSSSCG00005029821.1, ENSSSCG00015059897.1): enables, IEA
- U2 spliceosomal RNA (ENSSSCG00025023679.1): enables, IEA
- U2 spliceosomal RNA (ENSSSCG00025055922.1): enables, IEA
- U2 spliceosomal RNA (ENSSSCG00040045024.1, ENSSSCG00060036797.1): enables, IEA
- U2 spliceosomal RNA (ENSSSCG00040075442.1): enables, IEA
- U2 spliceosomal RNA (ENSSSCG00050043742.1): enables, IEA
- U2 spliceosomal RNA (ENSSSCG00055024770.1, ENSSSCG00060065144.1): enables, IEA
- U2 spliceosomal RNA (ENSSSCG00070029312.1): enables, IEA
- U2 spliceosomal RNA (multiple genes): enables, IEA

Identifier: GO:0045131
Parent terms: is a pre-mRNA binding
